FTH1
Homo sapiens, Harmonizome dataset Pathway Commons Protein-Protein Interactions

ferritin, heavy polypeptide 1. This gene encodes the heavy subunit of ferritin, the major intracellular iron storage protein in prokaryotes and eukaryotes. It is composed of 24 subunits of the heavy and light ferritin chains. Variation in ferritin subunit composition may affect the rates of iron uptake and release in different tissues. A major function of ferritin is the storage of iron in a soluble and nontoxic state. Defects in ferritin proteins are associated with several neurodegenerative diseases. This gene has multiple pseudogenes. Several alternatively spliced transcript variants have been observed, but their biological validity has not been determined. [provided by RefSeq, Jul 2008] (NCBI Entrez Gene Database, 2495)

Link: http://www.ncbi.nlm.nih.gov/gene/2495
Set type: interacting protein
Association: protein-protein associations from low-throughput or high-throughput protein-protein interaction data
Measurement: association by data aggregation

Genes (110):
CD9 SERPINA3 MAPK9 DAXX YWHAE MYOF FTL OPTN VTI1B SOX5 LAMA1 MAX NCOR1 CRMP1 RALB CEP57 GGH NCSTN PIAS4 MYO1B NR3C1 PLBD1 ASB15 VAMP8 MITD1
MYO3B ELL3 CHMP1B UBA52 CD99 FXR2 ATP6V1D CDC16 LAMP2 ATP6V1G1 ATP6V1A UBC TSC1 GOLM1 VAMP7 SLC35F6 NR1I3 TOLLIP LAMTOR1 GNB1 CSNK2B ATP6V1C1 CHMP5 CD63 TMEM192
NR5A2 DNAJC5 FLOT1 AURKB LAMP1 ATP6V1E1 ASB16 ATP6V1B1 SET SUMO2 ATP6V1B2 ATP6V1H TACSTD2 B2M CSF3R UBR1 CHMP4B SCHIP1 TICAM2 DNAJC13 SUPT16H MAPK8 BANF1 CHMP3 CTSD
IST1 UCHL5 TM9SF1 KPNA2 SCARB2 PKP4 RAB35 VAMP2 GBA1 TFRC SPTAN1 CHMP2B RAB22A DUSP8 TMOD3 HFE SPP1 STOM S100A11 GRB2 MYO1D CDC25A TRAF4 MAPK10 TP53
STX8 ATP6V0A1 BRD7 PACSIN1 CHMP1A LBP RRAS MYL3 AURKA IGSF8
